PMC10779434__F2
Homo sapiens, Harmonizome dataset PFOCR Pathway Figure Associations 2024

The actin cytoskeleton within the foot processes (Pathway Figure Optical Character Recognition, )

Study: PMC10779434
Link: https://pfocr.wikipathways.org/figures/PMC10779434__F2.html
Set type: pathway
Association: protein-pathway associations extracted from figures in published literature
Measurement: association by literature curation

Genes (8):
- CDC42 (cell division cycle 42)
- ACTN4 (actinin alpha 4)
- TRPC6 (transient receptor potential cation channel subfamily C member 6)
- CD2AP (CD2 associated protein)
- RAC1 (Rac family small GTPase 1)
- SSH1 (slingshot protein phosphatase 1)
- IQGAP1 (IQ motif containing GTPase activating protein 1)
- RHOA (ras homolog family member A)
